Disease: Kyphoscoliosis
Species: Rattus norvegicus
Database: Rat Genome Database disease ontology annotations
Description: A deformity of growth resulting in backward and lateral curvature of the spine.
Identifier: DOID:9004998
Synonyms: kyphoscoliosis 1; kyphoscoliosis deformity of spine; KYPSC1
Parent terms: is a scoliosis; is a kyphosis
Child terms with annotated genes: Ehlers-Danlos syndrome kyphoscoliotic type 2 (1)
Evidence codes: IEP expression pattern; ISO sequence orthology

Genes annotated directly (30):
- Adar (adenosine deaminase, RNA-specific): ISO from ClinVar PMID:25741868
- Ap4s1 (adaptor related protein complex 4 subunit sigma 1): ISO from ClinVar PMID:16199547
- Arid1a (AT-rich interaction domain 1A): ISO from ClinVar PMID:23097632
- Arvcf (ARVCF, delta catenin family member): ISO from ClinVar PMID:25741868
- Aspm (assembly factor for spindle microtubules): ISO from ClinVar PMID:19028728
- Cacna1c (calcium voltage-gated channel subunit alpha1 C): ISO from ClinVar PMID:25741868
- Cdk13 (cyclin-dependent kinase 13): ISO from ClinVar PMID:25741868
- Col1a2 (collagen type I alpha 2 chain): ISO from ClinVar PMID:25741868
- Deaf1 (DEAF1 transcription factor): ISO from ClinVar PMID:25741868
- Dysf (dysferlin): ISO from ClinVar PMID:17994539
- Efemp1 (EGF-like fibulin extracellular matrix protein 1): ISO from ClinVar PMID:25741868
- Ercc6 (ERCC excision repair 6, chromatin remodeling factor): ISO from ClinVar PMID:25741868
- Fbn1 (fibrillin 1): ISO from ClinVar PMID:16199547
- Fbn2 (fibrillin 2): ISO from ClinVar PMID:25741868
- H1f4 (H1.4 linker histone, cluster member): ISO from ClinVar PMID:25741868
- Hoxa11 (homeobox A11): IEP PMID:18327665
- Hoxc10 (homeo box C10): IEP PMID:18327665
- Hoxd10 (homeo box D10): IEP PMID:18327665
- Hoxd11 (homeobox D11): IEP PMID:18327665
- L1cam (L1 cell adhesion molecule): ISO from ClinVar PMID:25741868
- Lama2 (laminin subunit alpha 2): ISO from ClinVar PMID:25741868
- Med13l (mediator complex subunit 13L): ISO from ClinVar PMID:25741868
- Nbas (NBAS subunit of NRZ tethering complex): ISO from ClinVar PMID:25741868
- Pgap3 (post-GPI attachment to proteins phospholipase 3): ISO from ClinVar PMID:24439110
- Sgsh (N-sulfoglucosamine sulfohydrolase): ISO from ClinVar PMID:25741868
- Slc22a5 (solute carrier family 22 member 5): ISO from ClinVar PMID:11001791
- Sos1 (SOS Ras/Rac guanine nucleotide exchange factor 1): ISO from ClinVar PMID:17143285
- Tgfbr1 (transforming growth factor, beta receptor 1): ISO from ClinVar PMID:16596670
- Tgfbr2 (transforming growth factor, beta receptor 2): ISO from ClinVar PMID:25741868
- Trpv4 (transient receptor potential cation channel, subfamily V, member 4): ISO from ClinVar PMID:19232556

Genes annotated directly: ISO from ClinVar (6):
- Atp1a3 (ATPase Na+/K+ transporting subunit alpha 3)
- Pdzd4 (PDZ domain containing 4)
- Vps13b (vacuolar protein sorting 13 homolog B)
- Piezo2 (piezo-type mechanosensitive ion channel component 2)
- Gpd1 (glycerol-3-phosphate dehydrogenase 1)
- Actb (actin, beta)

Further genes annotated to more specific terms (1):
Fkbp14
